developmental and epileptic encephalopathy 29
Caenorhabditis elegans, Alliance of Genome Resources disease annotations

A developmental and epileptic encephalopathy characterized by onset in the first months of life of refractory myoclonic seizures, poor overall growth, congenital microcephaly with cerebral atrophy and impaired myelination on brain imaging, spasticity with abnormal movements, peripheral neuropathy, and poor visual fixation that has material basis in homozygous or compound heterozygous mutation in the AARS1 gene on chromosome 16q22.

Identifier: DOID:0080451
Synonyms: DEE29; early infantile epileptic encephalopathy 29; EIEE29
Parent terms: is a early infantile epileptic encephalopathy; is a autosomal recessive disease; is a developmental and epileptic encephalopathy
Evidence codes: IEA electronic annotation

Associated genes (1):
- aars-2 (Alanine--tRNA ligase, cytoplasmic): implicated via orthology, IEA based on AARS1 (Hsa)
